Organism: Xenopus tropicalis
Source: Gene Ontology annotations
Aspect: biological process
Evidence codes: IBA biological aspect of ancestor

Genes annotated directly (1):
- lnpep (leucyl/cystinyl aminopeptidase): involved in, IBA

GO term: neuropeptide catabolic process
The chemical reactions and pathways resulting in the breakdown of neuropeptides. Neuropeptides are signaling peptides that travel across a synaptic junction.
Identifier: GO:0010813
Parent terms: is a peptide catabolic process
